Organism: Homo sapiens
Source: Harmonizome dataset HPO Gene-Disease Associations
Set type: phenotype
Association: gene-phenotype associations by mapping disease genes to disease phenotypes
Measurement: association by data aggregation

Genes (48):
- TGFBR1 (transforming growth factor beta receptor 1)
- IRF6 (interferon regulatory factor 6)
- DDX59 (DEAD-box helicase 59)
- FANCI (FA complementation group I)
- FANCD2 (FA complementation group D2)
- HYAL1 (hyaluronidase 1)
- FANCL (FA complementation group L)
- FGFR2 (fibroblast growth factor receptor 2)
- PGM1 (phosphoglucomutase 1)
- EDN1 (endothelin 1)
- SIX3 (SIX homeobox 3)
- BMP4 (bone morphogenetic protein 4)
- SMS (spermine synthase)
- SLCO5A1 (solute carrier organic anion transporter family member 5A1)
- TBX1 (T-box transcription factor 1)
- TGFBR2 (transforming growth factor beta receptor 2)
- TP63 (tumor protein p63)
- SLX4 (SLX4 structure-specific endonuclease subunit)
- FANCC (FA complementation group C)
- PALB2 (partner and localizer of BRCA2)
- ERCC4 (ERCC excision repair 4, endonuclease catalytic subunit)
- RECQL4 (RecQ like helicase 4)
- TGFB3 (transforming growth factor beta 3)
- BRIP1 (BRCA1 interacting DNA helicase 1)
- FTO (FTO alpha-ketoglutarate dependent dioxygenase)
- AMER1 (APC membrane recruitment protein 1)
- EYA1 (EYA transcriptional coactivator and phosphatase 1)
- BCOR (BCL6 corepressor)
- PIEZO2 (piezo type mechanosensitive ion channel component 2)
- FANCB (FA complementation group B)
- B4GALT7 (beta-1,4-galactosyltransferase 7)
- EIF4A3 (eukaryotic translation initiation factor 4A3)
- TBX22 (T-box transcription factor 22)
- TBCE (tubulin folding cofactor E)
- FANCG (FA complementation group G)
- ALG3 (ALG3 alpha-1,3- mannosyltransferase)
- FANCE (FA complementation group E)
- FANCM (FA complementation group M)
- ROR2 (ROR family WNT receptor 2)
- SLC39A13 (solute carrier family 39 member 13)
- SULF1 (sulfatase 1)
- FANCF (FA complementation group F)
- SEC23A (SEC23 homolog A, COPII component)
- FANCA (FA complementation group A)
- SKIC3 (SKI3 subunit of superkiller complex)
- RAD51C (RAD51 paralog C)
- COL11A1 (collagen type XI alpha 1 chain)
- BRCA2 (BRCA2 DNA repair associated)

Gene list: abnormality of the uvula
Abnormality of the uvula, the conic projection from the posterior edge of the middle of the soft palate. (Human Phenotype Ontology, HP_0000172)
Link: http://compbio.charite.de/hpoweb/showterm?id=HP:0000172
